Organism: Bos taurus
Source: Gene Ontology annotations
Aspect: biological process
Evidence codes: IBA biological aspect of ancestor; IEA electronic annotation; ISS sequence or structural similarity

Genes annotated directly (7):
- ANKRD27 (ankyrin repeat domain 27): involved in, IEA
- AP1G1 (adaptor related protein complex 1 subunit gamma 1): involved in, IEA
- BLOC1S3 (biogenesis of lysosomal organelles complex 1 subunit 3): involved in, ISS; IBA; IEA
- BLOC1S6 (biogenesis of lysosomal organelles complex 1 subunit 6): involved in, ISS; IEA
- CD63 (CD63 molecule): involved in, ISS
- RAB32 (RAB32, member RAS oncogene family): involved in, IBA
- RAB38 (RAB38, member RAS oncogene family): involved in, IBA; IEA

GO term: endosome to melanosome transport
The directed movement of substances from endosomes to the melanosome, a specialised lysosome-related organelle.
Identifier: GO:0035646
Parent terms: is a endosome to pigment granule transport
